DNA N-glycosylase activity
Pseudomonas aeruginosa PAO1, Gene Ontology annotations

Catalysis of the removal of damaged bases by cleaving the N-C1' glycosidic bond between the target damaged DNA base and the deoxyribose sugar. The reaction releases a free base and leaves an apurinic/apyrimidinic (AP) site.

Identifier: GO:0019104
Synonyms: DNA glycosylase activity
Parent terms: is a hydrolase activity, hydrolyzing N-glycosyl compounds; is a catalytic activity, acting on DNA
Child terms with annotated genes: mismatch base pair DNA N-glycosylase activity (1); oxidized base lesion DNA N-glycosylase activity (2); alkylbase DNA N-glycosylase activity (4); deaminated base DNA N-glycosylase activity (1)
Aspect: molecular function
Evidence codes: IBA biological aspect of ancestor; IEA electronic annotation

Genes annotated directly (5):
- mutM (formamidopyrimidine-DNA glycosylase): enables, IEA
- mutY (A/G-specific adenine glycosylase): enables, IEA
- nth (endonuclease III): enables, IBA; IEA
- PA2844 (hypothetical protein): enables, IBA
- PA4010 (3-methyladenine DNA glycosylase): enables, IEA

Further genes annotated to more specific terms (4):
alkA PA1193 tag ung
